Disease: spermatogenic failure 29
Species: Xenopus tropicalis
Database: Alliance of Genome Resources disease annotations
Description: A spermatogenic failure characterized by nonobstructive azoospermia or oligozoospermia, immotile sperm, and sperm acrosome and head-neck junction abnormalities that has material basis in homozygous or compound geterozygous mutation in the SPINK2 gene on chromosome 4q12.
Identifier: DOID:0111930
Synonyms: SPGF29
Parent terms: is a autosomal recessive disease; is a spermatogenic failure
Evidence codes: IEA electronic annotation

Associated genes (1):
- spink2 (serine peptidase inhibitor Kazal type 2): implicated via orthology, IEA based on SPINK2 (Hsa)
